protein deneddylation
Schizosaccharomyces pombe, Gene Ontology annotations

The removal of a ubiquitin-like protein of the NEDD8 type from a protein.

Identifier: GO:0000338
Parent terms: is a protein modification by small protein removal
Aspect: biological process
Evidence codes: IBA biological aspect of ancestor; IDA direct assay; IEA electronic annotation; IMP mutant phenotype; TAS traceable author statement

Genes annotated directly (10):
- csn1 (COP9/signalosome complex subunit Csn1): involved in, IMP PMID:11854407; IBA
- uch2 (ubiquitin hydrolase Uch2): involved in, IDA PMID:23496905
- csn2 (COP9/signalosome complex subunit Csn2): involved in, IMP PMID:11854407; IBA
- nep2 (NEDD8 protease Nep2): involved in, IDA PMID:15769255; IDA PMID:23496905; IBA; IEA
- csn5 (COP9/signalosome complex protease subunit Csn5): involved in, IMP PMID:11854407; IMP PMID:23496905
- csn4 (COP9/signalosome complex subunit Csn4): involved in, IMP PMID:11854407
- csn71 (COP9/signalosome complex subunit 7a): involved in, TAS PMID:11854407; IBA
- uch1 (ubiquitin hydrolase Uch1): involved in, IDA PMID:23496905
- nep1 (NEDD8 protease Nep1): involved in, IDA PMID:23496905; IBA; IEA
- csn3 (COP9/signalosome complex subunit Csn3): involved in, TAS PMID:11854407
